# GUGUUUC

Organism: Mus musculus
Source: miEAA, miRBase Seed family mature

microRNAs (1):
- mmu-miR-12205-5p
